# Transferrins

Organism: Homo sapiens
Source: HGNC gene groups

References: PMID:25142446.

Members (4):
- INHCAP (inhibitor of carbonic anhydrase pseudogene)
- LTF (lactotransferrin)
- MELTF (melanotransferrin)
- TF (transferrin)

Identifier: HGNC group 908
